# microcephaly-micromelia syndrome

Organism: Rattus norvegicus
Source: Rat Genome Database disease ontology annotations
Evidence codes: ISO sequence orthology

A syndrome that is characterized by intrauterine growth retardation (IUGR), marked microcephaly, craniosynostosis, and severe malformation of the limbs, especially the arms and that has material basis in homozygous mutation in the DONSON gene on chromosome 21q22. Biallelic mutation in the DONSON gene can also cause microcephaly, short stature, and limb abnormalities, a less severe disorder.

Genes annotated directly (1):
- Donson (DNA replication fork stabilization factor DONSON): ISO from OMIM; ISO from ClinVar PMID:25741868

Identifier: DOID:0081432
Parent terms: is a microcephaly; is a syndrome; is a osteochondrodysplasia
